microRNA set: GO0031143 pseudopodium
Species: Mus musculus
Database: miEAA, miRWalk GO mature

microRNAs (7):
mmu-miR-297a-5p mmu-miR-15a-5p mmu-miR-190a-5p mmu-miR-340-5p mmu-miR-7b-5p mmu-miR-9-5p mmu-miR-136-5p
